Transcription factor: GFI1B (growth factor independent 1B transcriptional repressor)
Species: Homo sapiens
Database: ChEA3, ARCHS4 co-expression library
Content: the 300 genes whose expression follows the factor's most closely across public RNA-seq samples

Co-expressed genes (300):
TUBB1, CXCR2P1, RGS18, TREML1, CAVIN2, GP1BA, ACRBP, MAP3K7CL, LY6G6F, BEND2, GRAP2, LIMS1, DDX11L9, ITGA2B, RUFY1, SELP, GP9, PTCRA, DDX11L10, PTGS1, GP6, AQP10, SMIM5, CLEC1B, CMTM5,
ALOX12, PPBP, PF4V1, RGS10, CABP5, SH3BGRL2, H2AC6, FAXDC2, MFAP3L, DDX11L2, MAX, DAPP1, MMD, NAT8B, XK, SLFN14, WHAMMP2, SCGB1C2, CFAP161, PRKAR2B, TUBA8, NT5M, NT5C3A, PF4, ELOVL7,
MARCHF2, PPBPP2, ENKUR, DDX11L1, SCGB1C1, ITGB3, RSU1, PTP4A2P2, MFSD2B, TMEM40, ZNF185, TRIM58, KIF28P, GMPR, LGALS12, GP1BB, GATA1, GGTA1P, PLA2G12A, GSTA6P, TAL1, PTPN18, FRMD3, RAB37, MLH3,
ESAM, OST4, NFE2, KIF2A, RRM2P3, MPP1, SPX, ARHGAP6, TMEM91, F13A1, TSPAN33, MIR1199, FERMT3, DYTN, CD226, PIP4P2, RGS6, SMOX, TRAPPC3L, SNAP23, HACD4, E2F6P4, GNG11, P2RX1, MINDY1,
CCDC175, DDX11L16, RPL23AP7, RAB27B, TRIM40, GLYATL1P1, MCUR1, CETP, TMEM140, NCOA4, WHAMMP3, AGBL5, BMP6, CTDSPL, LEPROT, SKAP2, LYL1, METTL21EP, CPNE5, LIMS3, H3C10, LY6G6E, GUCY1B1, TLR5, TPST2,
TNFSF4, LY6G6D, SNN, NCBP2L, PEAR1, OR2W3, MPL, CA2, OSBP2, EFHC2, CDKN2D, LGALSL, SCFD2, PGRMC1, VSIG2, UBXN11, RNF11, PRUNE1, CTSA, GP5, SLC40A1, EGF, PSTPIP2, GPR55, NCK2,
EIF2AK1, INKA1, SPDYC, PDZK1IP1, SMPD4P1, LAMTOR1, TBXA2R, RAB32, SH3BGRL, PCGF5, ARHGAP18, PLEKHA8P1, EPOR, CCDC92, LSMEM1, SUSD1, TAGLN2, CNST, CCND3, CDC14B, GASK1A, PLAAT1, VCL, CARD19, SLA2,
SLC24A3, HBQ1, BPIFB3, THEM5, UBL4A, LDLRAP1, HEMGN, SLC35D3, SYTL4, PADI4, TPTEP1, BANK1, HEXIM2, RAB4A, ABO, GNB5, EMC3, FAM110A, PTGIR, MBNL1, PDE5A, ANO6, TRAPPC1, ARPC1B, SMIM3,
F2RL3, ENDOD1, TRPC2, MYZAP, TRBV7-5, ABLIM3, LPAR5, PDLIM1, GRB14, GCOM1, MED12L, KLF1, MTPN, CCT6A3P, RABGAP1L, ZNF542P, SNCA, TMEM185A, RAB8A, TMSB4Y, MFSD1, SEC14L5, ANK1, TTC7B, SIAH2,
LANCL3, SBSPON, PCSK6, BTK, PCYT1B, BIN2, TUBA4A, FAM81B, WBP2, ST3GAL3, OR6R1P, PARVB, STOM, KEL, STON2, GCSAML, RIOK3, VN1R110P, ANKDD1B, NRGN, PXT1, TSPAN32, H2BC21, ANKRD55, PROSER2,
ZGLP1, GIPC3, TP53TG3D, TANGO2, SLC10A3, DIMT1, RAB31, SH3TC2, ABCC4, OR2B6, DDX11L8, SEPTIN5, FLI1, WIPF1, SLC39A3, MIGA2, SVIP, TRIM10, OAZ1, ST8SIA6, RHD, SRSF8, GUCY1A1, HSD17B3, SSX2IP,
UBE2F, LEPR, OR7E36P, ILK, SPOCD1, AGPAT1, SH3BGRL3, LY6G5C, CHRNA2, PLEKHO1, RHOBTB1, RAB11A, ADIPOR1, ANGPT1, ICAM2, PGBD4P1, NDUFAF3, CAPN11, SCLT1, ARRB1, RNF43, SAMD14, PAIP2, SAV1, EPB42
